Organism: Homo sapiens
Source: Harmonizome dataset GeneRIF Biological Term Annotations
Set type: biological term
Association: gene-biological term associations from literature-supported statements describing functions of genes
Measurement: association by literature curation

Genes (16):
- BMP4 (bone morphogenetic protein 4)
- CAV3 (caveolin 3)
- HCN1 (hyperpolarization activated cyclic nucleotide gated potassium channel 1)
- HCN2 (hyperpolarization activated cyclic nucleotide gated potassium and sodium channel 2)
- HCN4 (hyperpolarization activated cyclic nucleotide gated potassium channel 4)
- ITPR2 (inositol 1,4,5-trisphosphate receptor type 2)
- KIT (KIT proto-oncogene, receptor tyrosine kinase)
- PER1 (period circadian regulator 1)
- POPDC1 (popeye domain cAMP effector 1)
- PRKAG2 (protein kinase AMP-activated non-catalytic subunit gamma 2)
- PROK2 (prokineticin 2)
- SHOX2 (SHOX homeobox 2)
- SLC6A4 (solute carrier family 6 member 4)
- SLC6A5 (solute carrier family 6 member 5)
- TFAP2A (transcription factor AP-2 alpha)
- TFAP2C (transcription factor AP-2 gamma)

Gene set: pacemaker
